GO term: nucleotide metabolic process
Species: Saccharomyces cerevisiae S288C
Database: Gene Ontology annotations
Description: The chemical reactions and pathways involving a nucleotide, a nucleoside that is esterified with (ortho)phosphate or an oligophosphate at any hydroxyl group on the glycose moiety; may be mono-, di- or triphosphate; this definition includes cyclic nucleotides (nucleoside cyclic phosphates).
Identifier: GO:0009117
Synonyms: nucleotide metabolism
Parent terms: is a nucleoside phosphate metabolic process
Child terms with annotated genes: purine nucleotide metabolic process (134); pyrimidine nucleotide metabolic process (23); nucleotide biosynthetic process (110); nucleotide catabolic process (36); cyclic nucleotide metabolic process (3); ribonucleotide metabolic process (98); 2'-deoxyribonucleotide metabolic process (7); diadenosine polyphosphate metabolic process (3); nicotinamide nucleotide metabolic process (73); flavin adenine dinucleotide metabolic process (2)
Aspect: biological process
Evidence codes: IBA biological aspect of ancestor; IDA direct assay; IEA electronic annotation; IMP mutant phenotype

Genes annotated directly (6):
- ADK1 (adenylate kinase ADK1): involved in, IMP PMID:2850178; IEA
- ADK2 (adenylate kinase ADK2): involved in, IDA PMID:15753074; IEA
- APA1 (bifunctional AP-4-A phosphorylase/ADP sulfurylase): involved in, IEA
- APA2 (bifunctional AP-4-A phosphorylase/ADP sulfurylase): involved in, IEA
- HNT1 (adenosine 5'-monophosphoramidase): involved in, IDA PMID:11805111; IBA
- ISN1 (IMP 5'-nucleotidase): involved in, IEA

Further genes annotated to more specific terms (173):
ADE1, ADE12, ADE13, ADE16, ADE17, ADE2, ADE4, ADE57, ADE6, ADE8, ADO1, AGC1, ALD4, ALD6, AMD1, APT1, APT2, ATP1, ATP14, ATP15, ATP16, ATP17, ATP18, ATP19, ATP2,
ATP20, ATP3, ATP4, ATP5, ATP6, ATP7, ATP8, BNA1, BNA2, BNA3, BNA4, BNA5, BNA6, BNA7, CDC19, CDC21, CDC48, CDC8, CDD1, CPA1, CPA2, CPD1, CYR1, DAS2, DCD1,
DDP1, DUT1, EMI2, ENO1, ENO2, ERR1, ERR2, ERR3, FAD1, FBA1, FBP1, FCY1, FMN1, FUR1, GLK1, GND1, GND2, GPM1, GPM2, GPM3, GRS1, GRS2, GUA1, GUK1, GUT2,
HAM1, HIS1, HIS2, HIS3, HIS4, HIS5, HIS6, HIS7, HPT1, HXK1, HXK2, IDP1, IDP2, IDP3, IMD1, IMD2, IMD3, IMD4, MCO10, MET14, MET3, NCA3, NGK1, NMA1, NMA2,
NNR1, NNR2, NPT1, NPY1, NQM1, NRK1, ODC1, ODC2, OLI1, OSM1, PDE1, PFK1, PFK2, PGI1, PGK1, PHM8, PHO8, PNC1, PNP1, POF1, POS5, PRS1, PRS2, PRS3, PRS4,
PRS5, PYK2, QNS1, RAD53, RKI1, RNR1, RNR2, RNR3, RNR4, RPE1, SDT1, SIR2, SMN1, SNZ2, SOL1, SOL2, SOL3, SOL4, SRL4, TAL1, TDH1, TDH2, TDH3, TIM11, TKL1,
TKL2, TPI1, URA1, URA10, URA2, URA3, URA4, URA5, URA6, URA7, URA8, URH1, URK1, UTR1, VMA1, VMA2, XPT1, YAR075W, YEF1, YMR315W, YND1, YNK1, ZWF1
